Organism: Mus musculus
Source: Alliance of Genome Resources disease annotations
Evidence codes: IEA electronic annotation

Associated genes (12):
- Adra1a (adrenergic receptor, alpha 1a): implicated via orthology, IEA based on Adra1a (Rno)
- Col1a1 (collagen, type I, alpha 1): marker via orthology, IEA based on Col1a1 (Rno)
- Col3a1 (collagen, type III, alpha 1): marker via orthology, IEA based on Col3a1 (Rno)
- Cyp19a1 (cytochrome P450, family 19, subfamily a, polypeptide 1): implicated via orthology, IEA based on CYP19A1 (Hsa)
- Eln (elastin): marker via orthology, IEA based on Eln (Rno)
- Hif1a (hypoxia inducible factor 1, alpha subunit): marker via orthology, IEA based on Hif1a (Rno)
- Htr2a (5-hydroxytryptamine (serotonin) receptor 2A): marker via orthology, IEA based on Htr2a (Rno)
- Mmp7 (matrix metallopeptidase 7): marker via orthology, IEA based on Mmp7 (Rno)
- Ngf (nerve growth factor): implicated via orthology, IEA based on Ngf (Rno)
- Nos3 (nitric oxide synthase 3, endothelial cell): marker via orthology, IEA based on Nos3 (Rno)
- Optn (optineurin): marker via orthology, IEA based on Optn (Rno)
- Sod2 (superoxide dismutase 2, mitochondrial): marker via orthology, IEA based on Sod2 (Rno)

Disease: bladder neck obstruction
Blocked urine flow through the bladder neck, the narrow internal urethral opening at the base of the URINARY BLADDER. Narrowing or strictures of the URETHRA can be congenital or acquired. It is often observed in males with enlarged PROSTATE glands.
Identifier: DOID:13948
Synonyms: Bladder Outlet Obstruction; obstruction of bladder neck or vesicourethral orifice; urinary bladder neck obstruction
Parent terms: is a urethral obstruction; is a bladder disease; is a urinary tract obstruction
